Gene set: WP_MIR_509_3P_ALTERATION_OF_YAP1_ECM_AXIS
Species: Homo sapiens
Database: MSigDB 2026.2.Hs, WikiPathways
Description: miR 509 3p alteration of YAP1 ECM axis
Exact source: WP3967

Members (18):
TEAD2 GPC6 FN1 SPARC TEAD3 TEAD4 PBX3 TWIST1 COL1A1 MIR509-3 THBS2 TEAD1 COL3A1 YAP1 COL5A1 BCAR1 SNAI2 EDNRA
